chr13 34898111 34898680
Sus scrofa, miEAA, miRBase Cluster precursor

microRNAs (2):
ssc-mir-425, ssc-mir-191
